# CLK4 (CDC like kinase 4)

Organism: Homo sapiens
Source: PTMsigDB
Category: kinase substrate sites from in vitro kinase-to-phosphosite screens

Substrates and sites (6):
- EEF1D (eukaryotic translation elongation factor 1 delta): S162
- CLK1 (CDC like kinase 1): S341; T338; T342
- CLK4 (CDC like kinase 4): S136; S138
- IFI27L1 (interferon alpha inducible protein 27 like 1): S5
- CHERP (calcium homeostasis endoplasmic reticulum protein): S815
- ZRANB2 (zinc finger RANBP2-type containing 2): S310
